GO term: negative regulation of hemoglobin biosynthetic process
Species: Gallus gallus
Database: Gene Ontology annotations
Description: Any process that stops, prevents, or reduces the frequency, rate or extent of the chemical reactions and pathways resulting in the formation of hemoglobin, an oxygen carrying, conjugated protein containing four heme groups and globin.
Identifier: GO:0046986
Synonyms: down regulation of hemoglobin biosynthetic process; down-regulation of hemoglobin biosynthetic process; downregulation of hemoglobin biosynthetic process; negative regulation of haemoglobin biosynthesis; negative regulation of haemoglobin biosynthetic process; negative regulation of hemoglobin anabolism
Parent terms: is a negative regulation of macromolecule biosynthetic process; is a regulation of hemoglobin biosynthetic process; is a negative regulation of protein metabolic process
Regulates: negatively regulates hemoglobin biosynthetic process
Aspect: biological process
Evidence codes: IEA electronic annotation

Genes annotated directly (1):
- EIF2AK1 (eukaryotic translation initiation factor 2 alpha kinase 1): involved in, IEA
